Impaired Mucociliary Clearance MP:0010752
Mus musculus, Enrichr library MGI Mammalian Phenotype Level 4 2024

Set type: genes associated with a phenotype
Resource: http://www.informatics.jax.org/

Genes (10):
Zmynd10, Spag17, Odad4, Ak7, Kif27, Nme5, Cfap206, Cby1, Crb3, Muc5b
